permanent
Homo sapiens, Harmonizome dataset GeneRIF Biological Term Annotations

Set type: biological term
Association: gene-biological term associations from literature-supported statements describing functions of genes
Measurement: association by literature curation

Genes (59):
- ABCC8 (ATP binding cassette subfamily C member 8)
- ABCG2 (ATP binding cassette subfamily G member 2 (JR blood group))
- ADAMTS4 (ADAM metallopeptidase with thrombospondin type 1 motif 4)
- ATP1A2 (ATPase Na+/K+ transporting subunit alpha 2)
- BAX (BCL2 associated X, apoptosis regulator)
- BCL2 (BCL2 apoptosis regulator)
- CASP8 (caspase 8)
- CD8A (CD8 subunit alpha)
- COL12A1 (collagen type XII alpha 1 chain)
- CRP (C-reactive protein)
- CRYGD (crystallin gamma D)
- CTCF (CCCTC-binding factor)
- CXCL8 (C-X-C motif chemokine ligand 8)
- DSPP (dentin sialophosphoprotein)
- DUOXA2 (dual oxidase maturation factor 2)
- EDA (ectodysplasin A)
- EGFR (epidermal growth factor receptor)
- EIF2AK3 (eukaryotic translation initiation factor 2 alpha kinase 3)
- ESR1 (estrogen receptor 1)
- GCK (glucokinase)
- GJB2 (gap junction protein beta 2)
- GNAS (GNAS complex locus)
- GSTP1 (glutathione S-transferase pi 1)
- HSPG2 (heparan sulfate proteoglycan 2)
- IL6 (interleukin 6)
- INS (insulin)
- KCNJ11 (potassium inwardly rectifying channel subfamily J member 11)
- KCNQ1 (potassium voltage-gated channel subfamily Q member 1)
- KDR (kinase insert domain receptor)
- KISS1 (KiSS-1 metastasis suppressor)
- LATS2 (large tumor suppressor kinase 2)
- MGMT (O-6-methylguanine-DNA methyltransferase)
- MMP2 (matrix metallopeptidase 2)
- MMP9 (matrix metallopeptidase 9)
- MSX1 (msh homeobox 1)
- MYC (MYC proto-oncogene, bHLH transcription factor)
- NEUROD1 (neuronal differentiation 1)
- NEUROG3 (neurogenin 3)
- NOS3 (nitric oxide synthase 3)
- OXCT1 (3-oxoacid CoA-transferase 1)
- PAX9 (paired box 9)
- PDX1 (pancreatic and duodenal homeobox 1)
- PECAM1 (platelet and endothelial cell adhesion molecule 1)
- PML (PML nuclear body scaffold)
- PROP1 (PROP paired-like homeobox 1)
- PTPN1 (protein tyrosine phosphatase non-receptor type 1)
- RARA (retinoic acid receptor alpha)
- RB1 (RB transcriptional corepressor 1)
- SCN1A (sodium voltage-gated channel alpha subunit 1)
- SERPINE1 (serpin family E member 1)
- SKOR1 (SKI family transcriptional corepressor 1)
- SUV39H1 (SUV39H1 histone lysine methyltransferase)
- TGFB1 (transforming growth factor beta 1)
- TIMP1 (TIMP metallopeptidase inhibitor 1)
- UCP2 (uncoupling protein 2)
- VEGFA (vascular endothelial growth factor A)
- VWA1 (von Willebrand factor A domain containing 1)
- WNT10A (Wnt family member 10A)
- YPEL3 (yippee like 3)
